Organism: Homo sapiens
Source: Human Protein Atlas

Genes (129):
ANKRD29, SNX1, PTPN21, PPP2R5A, PARD3, PRRT1B, CADM1, KIAA0408, PATJ, RTKN2, NEBL, FXYD3, FAM167A, UXS1, FOLR1, WNT9A, CNTN6, RBP2, SCNN1G, ZNF185, GGTLC1, RAB5B, IL17RE, BDNF, LIMD1,
MS4A15, ITLN2, TINCR, LMTK2, CD55, LAMA3, ABLIM1, UPK3B, TNNC1, UBL3, GPRIN2, PRKG2, SPOCK2, AGER, WNT7A, CCDC85A, GALNT5, CST6, RIMKLA, WWC2, NRG1, CYP4B1, COL4A3, SLC44A3, WNT3A,
TSPAN13, NINJ2, CGNL1, CACNG4, FAM177A1, PLLP, CLIC3, EFR3B, B3GNT2, ENTREP1, VSIG2, LRRC1, SULT2B1, CAV1, UTRN, MYRF, AFDN, COBL, SCD5, CLDN18, N4BP1, HPCAL1, FAM107B, EPS8L2, SLCO1A2,
CEACAM6, SEC14L6, NCKAP5, SLC1A1, MTCL3, NDNF, ARHGEF26, KLRG2, SEMA3E, ALDH3A2, PCYOX1, APLP2, ZFYVE9, WNK1, ITGA3, PTPRQ, HS3ST5, CNNM4, SH3GL2, CDC42BPG, GPM6A, COL4A4, EMP2, PRRG4, ANXA8L1,
GPRC5A, SH3GL3, SCEL, JUP, LMO7, GBA3, OVCH2, ANXA3, SUSD2, MAGI3, MGAT3, EFNA1, CAPN2, BCAM, SERTM1, ERBB2, CLIC5, MGLL, GALNT13, PDZD2, DAPK2, ANOS1, ARHGAP44, CTNND2, WFS1,
SH3RF1, EPB41L5, REPS2, SEMA3B

Gene class: Lung - Alveolar cells type 1 (cell type enriched in tissue)
